negative regulation of mitochondrial outer membrane permeabilization involved in apoptotic signaling pathway (GO:1901029)
Rattus norvegicus, miEAA, GO Annotations indirect mature

microRNAs (3):
- rno-miR-1-3p
- rno-miR-29a-3p
- rno-miR-98-5p
